# cellular response to testosterone stimulus

Organism: Homo sapiens
Source: Gene Ontology annotations
Aspect: biological process
Evidence codes: IDA direct assay; IEA electronic annotation; NAS non-traceable author statement

Any process that results in a change in state or activity of a cell (in terms of movement, secretion, enzyme production, gene expression, etc.) as a result of a testosterone stimulus.

Genes annotated directly (6):
- AR (androgen receptor): involved in, IDA PMID:10428808; IEA
- NCOA4 (nuclear receptor coactivator 4): involved in, NAS PMID:10428808
- ELK1 (ETS transcription factor ELK1): involved in, IEA
- NCF1 (neutrophil cytosolic factor 1): involved in, IEA
- SPP1 (secreted phosphoprotein 1): involved in, IDA PMID:26482249
- SRD5A1 (steroid 5 alpha-reductase 1): involved in, IEA

Identifier: GO:0071394
Parent terms: is a response to testosterone; is a cellular response to lipid; is a cellular response to ketone
